Disease: Cowden syndrome 4
Species: Homo sapiens
Database: Alliance of Genome Resources disease annotations
Description: A Cowden syndrome that has material basis in heterozygous germline hypermethylation of the KLLN gene on chromosome 10q23.
Identifier: DOID:0081000
Synonyms: CWS4
Parent terms: is a Cowden syndrome
Evidence codes: IAGP association of genotype and phenotype

Associated genes (1):
- KLLN (killin, p53 regulated DNA replication inhibitor): implicated, IAGP
